# prostate cancer

Organism: Rattus norvegicus
Source: Alliance of Genome Resources disease annotations
Evidence codes: IDA direct assay; IEA electronic annotation; IEP expression pattern; IMP mutant phenotype

A male reproductive organ cancer that is located in the prostate.

Associated genes (349):
- Acp3: marker via orthology, IEA based on ACP3 (Hsa) | implicated via orthology, IEA based on Acp3 (Mmu); IEA based on ACP3 (Hsa)
- Acsl3: marker via orthology, IEA based on ACSL3 (Hsa) | implicated via orthology, IEA based on ACSL3 (Hsa)
- Adsl: marker via orthology, IEA based on ADSL (Hsa)
- Afp: marker via orthology, IEA based on AFP (Hsa)
- Agap2: implicated via orthology, IEA based on AGAP2 (Hsa)
- Ager: marker via orthology, IEA based on AGER (Hsa)
- Akr1c1: marker via orthology, IEA based on AKR1C3 (Hsa)
- Akr1c12l1: marker via orthology, IEA based on AKR1C3 (Hsa)
- Akr1c13: marker via orthology, IEA based on AKR1C3 (Hsa)
- Akr1c14: marker via orthology, IEA based on AKR1C3 (Hsa)
- Akr1c19: marker via orthology, IEA based on AKR1C3 (Hsa)
- Akr1c3: marker via orthology, IEA based on AKR1C3 (Hsa)
- Akr1c3l1: marker via orthology, IEA based on AKR1C3 (Hsa)
- Akt1: implicated via orthology, IEA based on AKT1 (Hsa)
- Akt2: implicated via orthology, IEA based on AKT2 (Hsa)
- Akt3: implicated via orthology, IEA based on AKT3 (Hsa)
- Alox12 (arachidonate 12-lipoxygenase, 12S type): marker via orthology, IEA based on ALOX12 (Hsa)
- Amd1: marker via orthology, IEA based on AMD1 (Hsa)
- Ang (angiogenin): implicated via orthology, IEA based on ANG (Hsa)
- Ang2: implicated via orthology, IEA based on ANG (Hsa)
- Anxa7: marker via orthology, IEA based on ANXA7 (Hsa)
- Apc: implicated via orthology, IEA based on Apc (Mmu); IEA based on APC (Hsa)
- Ar: implicated via orthology, IEA based on AR (Hsa) | implicated, IDA PMID:17049844
- Atad2: implicated via orthology, IEA based on YTA7 (Sce)
- Atad2b: implicated via orthology, IEA based on YTA7 (Sce)
- Atf3: marker via orthology, IEA based on ATF3 (Hsa)
- Azgp1: marker via orthology, IEA based on AZGP1 (Hsa)
- Bag1: implicated via orthology, IEA based on BAG1 (Hsa)
- Bax (BCL2 associated X, apoptosis regulator): marker via orthology, IEA based on BAX (Hsa)
- Bax-ps2: marker via orthology, IEA based on BAX (Hsa)
- Bcl2: marker via orthology, IEA based on BCL2 (Hsa) | implicated via orthology, IEA based on BCL2 (Hsa)
- Bglap: implicated via orthology, IEA based on BGLAP (Hsa)
- Bik (BCL2-interacting killer): implicated via orthology, IEA based on BIK (Hsa)
- Birc5 (baculoviral IAP repeat-containing 5): marker via orthology, IEA based on BIRC5 (Hsa) | implicated via orthology, IEA based on BIRC5 (Hsa)
- Bmp2: implicated via orthology, IEA based on BMP2 (Hsa) | marker via orthology, IEA based on BMP2 (Hsa)
- Bmp6 (bone morphogenetic protein 6): marker via orthology, IEA based on BMP6 (Hsa)
- Bmp7: implicated via orthology, IEA based on BMP7 (Hsa) | marker via orthology, IEA based on BMP7 (Hsa)
- Brca1: implicated via orthology, IEA based on BRCA1 (Hsa)
- Brca2 (BRCA2, DNA repair associated): implicated via orthology, IEA based on BRCA2 (Hsa) | marker, IEP PMID:16273225
- Cadm1: implicated via orthology, IEA based on CADM1 (Hsa)
- Camk2n1: marker via orthology, IEA based on CAMK2N1 (Hsa)
- Casp1: marker via orthology, IEA based on CASP1 (Hsa)
- Casp3: marker via orthology, IEA based on CASP3 (Hsa)
- Cav1: implicated via orthology, IEA based on CAV1 (Hsa)
- Cbx1: marker via orthology, IEA based on CBX1 (Hsa)
- Cbx3: marker via orthology, IEA based on CBX3 (Hsa)
- Cbx5: marker via orthology, IEA based on CBX5 (Hsa)
- Ccna1: implicated via orthology, IEA based on CCNA1 (Hsa)
- Ccnb1: implicated via orthology, IEA based on CCNB1 (Hsa)
- Ccnd1: implicated, IMP PMID:17908994 | implicated via orthology, IEA based on CycD (Dme)
- Ccnd2: implicated via orthology, IEA based on CCND2 (Hsa); IEA based on CCND2 (Hsa), CycD (Dme)
- Ccnd3: implicated via orthology, IEA based on CycD (Dme) | marker via orthology, IEA based on CCND3 (Hsa)
- Ccne1: implicated via orthology, IEA based on CycE (Dme)
- Ccne2 (cyclin E2): implicated via orthology, IEA based on CycE (Dme)
- Cd44: implicated via orthology, IEA based on CD44 (Hsa)
- Cd55: implicated via orthology, IEA based on CD55 (Hsa)
- Cd82: marker via orthology, IEA based on CD82 (Hsa)
- Cdc25a: implicated via orthology, IEA based on CDC25A (Hsa)
- Cdc25b: marker via orthology, IEA based on CDC25B (Hsa)
- Cdc25c: implicated via orthology, IEA based on CDC25C (Hsa)
- Cdh1: marker via orthology, IEA based on CDH1 (Hsa) | implicated via orthology, IEA based on CDH1 (Hsa)
- Cdh10: implicated via orthology, IEA based on shg (Dme)
- Cdh11: implicated via orthology, IEA based on shg (Dme)
- Cdh12: implicated via orthology, IEA based on shg (Dme)
- Cdh13: implicated via orthology, IEA based on CDH13 (Hsa)
- Cdh18: implicated via orthology, IEA based on shg (Dme)
- Cdh19: implicated via orthology, IEA based on shg (Dme)
- Cdh2: implicated via orthology, IEA based on shg (Dme)
- Cdh20: implicated via orthology, IEA based on shg (Dme)
- Cdh22: implicated via orthology, IEA based on shg (Dme)
- Cdh5: implicated via orthology, IEA based on shg (Dme)
- Cdh6: implicated via orthology, IEA based on shg (Dme)
- Cdh7: implicated via orthology, IEA based on shg (Dme)
- Cdh8: implicated via orthology, IEA based on shg (Dme)
- Cdh9 (cadherin 9): implicated via orthology, IEA based on shg (Dme)
- Cdk13 (cyclin-dependent kinase 13): marker via orthology, IEA based on CDK13 (Hsa)
- Cdk2: implicated via orthology, IEA based on CDK2 (Hsa)
- Cdk4: implicated via orthology, IEA based on CDK4 (Hsa), Cdk4 (Dme)
- Cdk6: implicated via orthology, IEA based on Cdk4 (Dme)
- Cdkn1a: marker via orthology, IEA based on CDKN1A (Hsa)
- Cdkn2a: implicated via orthology, IEA based on CDKN2A (Hsa) | marker via orthology, IEA based on CDKN2A (Hsa)
- Cdkn2b: marker via orthology, IEA based on CDKN2A (Hsa), CDKN2B (Hsa) | implicated via orthology, IEA based on CDKN2A (Hsa)
- Chaf1b: marker via orthology, IEA based on CHAF1B (Hsa)
- Chd1: implicated via orthology, IEA based on CHD1 (Hsa), CHD1 (Sce)
- Chd2: implicated via orthology, IEA based on CHD1 (Sce)
- Chek2: implicated via orthology, IEA based on CHEK2 (Hsa)
- Chga: implicated via orthology, IEA based on CHGA (Hsa)
- Chuk: implicated via orthology, IEA based on CHUK (Hsa)
- Cnpy1: implicated via orthology, IEA based on sel (Dme)
- Cnpy2: implicated via orthology, IEA based on sel (Dme)
- Comt: implicated via orthology, IEA based on COMT (Hsa)
- Ctnna1: marker via orthology, IEA based on CTNNA1 (Hsa)
- Ctnnb1: marker via orthology, IEA based on CTNNB1 (Hsa) | implicated via orthology, IEA based on Ctnnb1 (Mmu)
- Cxcl12: marker via orthology, IEA based on CXCL12 (Hsa)
- Cxcr4: implicated via orthology, IEA based on CXCR4 (Hsa)
- Cyp17a1: implicated via orthology, IEA based on CYP17A1 (Hsa)
- Cyp1a1 (cytochrome P450, family 1, subfamily a, polypeptide 1): implicated via orthology, IEA based on CYP1A1 (Hsa)
- Cyp3a2: implicated via orthology, IEA based on CYP3A4 (Hsa)
- Cyp3a62 (cytochrome P450, family 3, subfamily a, polypeptide 62): implicated via orthology, IEA based on CYP3A4 (Hsa)
- Cyp3a9: implicated via orthology, IEA based on CYP3A4 (Hsa)
- Cyp51: implicated via orthology, IEA based on ERG11 (Sce)
- Dab2ip: implicated via orthology, IEA based on DAB2IP (Hsa)
- Daxx: marker via orthology, IEA based on DAXX (Hsa)
- Dnmt1: marker via orthology, IEA based on DNMT1 (Hsa)
- Dusp1: marker via orthology, IEA based on DUSP1 (Hsa)
- E2f1: implicated via orthology, IEA based on E2f1 (Dme)
- E2f2: implicated via orthology, IEA based on E2f1 (Dme)
- E2f3 (E2F transcription factor 3): marker via orthology, IEA based on E2F3 (Hsa) | implicated via orthology, IEA based on E2f1 (Dme)
- E2f5: marker via orthology, IEA based on E2F5 (Hsa)
- E2f6: implicated via orthology, IEA based on E2f1 (Dme)
- Eaf2: marker via orthology, IEA based on EAF2 (Hsa)
- Eef2: marker via orthology, IEA based on EEF2 (Hsa)
- Egfr: implicated via orthology, IEA based on EGFR (Hsa)
- Ehbp1: implicated via orthology, IEA based on EHBP1 (Hsa)
- Eif3h: marker via orthology, IEA based on EIF3H (Hsa) | implicated via orthology, IEA based on EIF3H (Hsa)
- Elac2: implicated via orthology, IEA based on ELAC2 (Hsa), elac-2 (Cel)
- Eng (endoglin): marker via orthology, IEA based on ENG (Hsa)
- Eno2: implicated via orthology, IEA based on ENO2 (Hsa)
- Ep300: marker via orthology, IEA based on EP300 (Hsa)
- Ephb1: implicated via orthology, IEA based on EPHB1 (Hsa)
- Ephb2: implicated via orthology, IEA based on EPHB2 (Hsa)
- Erbb2: implicated via orthology, IEA based on ERBB2 (Hsa)
- Erbb3: marker via orthology, IEA based on ERBB3 (Hsa)
- Erbb4: marker via orthology, IEA based on ERBB4 (Hsa)
- Ercc2: implicated via orthology, IEA based on ERCC2 (Hsa)
- Erg: implicated via orthology, IEA based on ERG (Hsa)
- Esr1: implicated via orthology, IEA based on ESR1 (Hsa) | marker via orthology, IEA based on ESR1 (Hsa)
- Esr2 (estrogen receptor 2): implicated via orthology, IEA based on ESR2 (Hsa)
- Ezh2: marker via orthology, IEA based on EZH2 (Hsa)
- Fabp5: marker via orthology, IEA based on FABP5 (Hsa)
- Fabp5-ps3: marker via orthology, IEA based on FABP5 (Hsa)
- Fas: implicated via orthology, IEA based on FAS (Hsa) | marker via orthology, IEA based on FAS (Hsa)
- Fgd1: marker via orthology, IEA based on FGD1 (Hsa)
- Fgf7: marker via orthology, IEA based on FGF7 (Hsa)
- Fgfr1: marker via orthology, IEA based on FGFR1 (Hsa)
- Fgfr2: marker via orthology, IEA based on FGFR2 (Hsa) | implicated, IDA PMID:9537256
- Fgfr4 (fibroblast growth factor receptor 4): implicated via orthology, IEA based on FGFR4 (Hsa)
- Fhit: implicated via orthology, IEA based on FHIT (Hsa)
- Flt3: implicated via orthology, IEA based on FLT3 (Hsa)
- Foxo1: marker via orthology, IEA based on FOXO1 (Hsa)
- Foxo3: marker via orthology, IEA based on FOXO3 (Hsa)
- Golm1: marker via orthology, IEA based on GOLM1 (Hsa)
- Grb2: implicated via orthology, IEA based on GRB2 (Hsa)
- Grp: marker via orthology, IEA based on GRP (Hsa)
- Gstm1: implicated via orthology, IEA based on GSTM1 (Hsa)
- Gstm2: implicated via orthology, IEA based on GSTM1 (Hsa)
- Gstp1: implicated via orthology, IEA based on GSTP1 (Hsa)
- Gstt1: implicated via orthology, IEA based on GSTT1 (Hsa)
- Hdlbp: implicated via orthology, IEA based on Dp1 (Dme)
- Hdlbpl1: implicated via orthology, IEA based on Dp1 (Dme)
- Hdlbpl2: implicated via orthology, IEA based on Dp1 (Dme)
- Hif1a: implicated via orthology, IEA based on HIF1A (Hsa)
- Hnrnpk (heterogeneous nuclear ribonucleoprotein K): marker via orthology, IEA based on HNRNPK (Hsa)
- Hnrnpk-ps1: marker via orthology, IEA based on HNRNPK (Hsa)
- Hoxb13: marker via orthology, IEA based on HOXB13 (Hsa)
- Hras: implicated via orthology, IEA based on Ras85D (Dme), let-60 (Cel)
- Hrasl1: implicated via orthology, IEA based on Ras85D (Dme), let-60 (Cel)
- Htra2: marker via orthology, IEA based on HTRA2 (Hsa)
- Icam1: implicated via orthology, IEA based on ICAM1 (Hsa)
- Igf1r: marker via orthology, IEA based on IGF1R (Hsa)
- Igfbp3 (insulin-like growth factor binding protein 3): implicated via orthology, IEA based on IGFBP3 (Hsa)
- Ikbkb: implicated via orthology, IEA based on IKBKB (Hsa)
- Il16 (interleukin 16): implicated via orthology, IEA based on IL16 (Hsa)
- Ilk: marker via orthology, IEA based on ILK (Hsa)
- Inha: marker via orthology, IEA based on INHA (Hsa)
- Ins1: marker via orthology, IEA based on INS (Hsa)
- Ins2: marker via orthology, IEA based on INS (Hsa)
- Jak1: implicated via orthology, IEA based on JAK1 (Hsa)
- Jup: marker via orthology, IEA based on JUP (Hsa) | implicated via orthology, IEA based on JUP (Hsa)
- Kdm3a: marker via orthology, IEA based on KDM3A (Hsa)
- Kdm4a (lysine demethylase 4A): marker via orthology, IEA based on KDM4A (Hsa)
- Kdm4b: marker via orthology, IEA based on KDM4B (Hsa)
- Kdm4c: marker via orthology, IEA based on KDM4C (Hsa)
- Kdm5a: marker via orthology, IEA based on KDM5A (Hsa)
- Kdm5b: marker via orthology, IEA based on KDM5B (Hsa)
- Kdm6a: marker via orthology, IEA based on KDM6A (Hsa)
- Kif11: implicated via orthology, IEA based on CIN8 (Sce)
- Kif5a: implicated via orthology, IEA based on KIF5A (Hsa)
- Klf6: implicated via orthology, IEA based on KLF6 (Hsa)
- Klk10: implicated via orthology, IEA based on KLK10 (Hsa)
- Klk13: marker via orthology, IEA based on KLK13 (Hsa)
- Klk4: marker via orthology, IEA based on KLK4 (Hsa)
- Klk6: marker via orthology, IEA based on KLK6 (Hsa)
- Kmt2a: marker via orthology, IEA based on KMT2A (Hsa)
- Kmt2b: marker via orthology, IEA based on KMT2B (Hsa)
- Kmt2c: marker via orthology, IEA based on KMT2C (Hsa)
- Kmt2d: marker via orthology, IEA based on KMT2D (Hsa)
- Kmt2e: marker via orthology, IEA based on KMT2E (Hsa)
- Kras: implicated via orthology, IEA based on Kras (Mmu), Ras85D (Dme), let-60 (Cel)
- Lef1: marker via orthology, IEA based on LEF1 (Hsa)
- Lig4 (DNA ligase 4): implicated via orthology, IEA based on LIG4 (Hsa)
- LOC100359916: marker via orthology, IEA based on HNRNPK (Hsa)
- LOC120101547: marker via orthology, IEA based on FABP5 (Hsa)
- Mad1l1: implicated via orthology, IEA based on MAD1L1 (Hsa)
- Magt1: implicated via orthology, IEA based on Ostγ (Dme)
- Map2k5: marker via orthology, IEA based on MAP2K5 (Hsa)
- Map3k7: implicated via orthology, IEA based on MAP3K7 (Hsa)
- Mapk7: marker via orthology, IEA based on MAPK7 (Hsa)
- Mep1a: implicated via orthology, IEA based on Semp1 (Dme)
- Mep1b: implicated via orthology, IEA based on Semp1 (Dme)
- Mir126a: marker via orthology, IEA based on MIR126 (Hsa)
- Mir152: marker via orthology, IEA based on MIR152 (Hsa)
- Mir155: marker via orthology, IEA based on MIR155 (Hsa)
- Mir20a: marker via orthology, IEA based on MIR20A (Hsa)
- Mir615: implicated via orthology, IEA based on MIR615 (Hsa) | marker via orthology, IEA based on MIR615 (Hsa)
- Mmp13: marker via orthology, IEA based on MMP13 (Hsa)
- Mmp15: marker via orthology, IEA based on MMP15 (Hsa)
- Mmp2: marker via orthology, IEA based on MMP2 (Hsa)
- Mmp7: marker, IEP PMID:15894268
- Mrgbp: implicated via orthology, IEA based on MrgBP (Dme)
- Msh2: marker via orthology, IEA based on MSH2 (Hsa)
- Msmb: implicated via orthology, IEA based on Msmb (Mmu)
- Msr1: implicated via orthology, IEA based on MSR1 (Hsa)
- mt-Atp6: implicated via orthology, IEA based on ATP6 (Sce)
- Mtor: implicated via orthology, IEA based on MTOR (Hsa)
- Muc1: marker via orthology, IEA based on MUC1 (Hsa)
- Mx1: implicated via orthology, IEA based on MX1 (Hsa)
- Mx2 (MX dynamin like GTPase 2): implicated via orthology, IEA based on MX1 (Hsa)
- Mxi1: implicated via orthology, IEA based on MXI1 (Hsa)
- Myc: implicated via orthology, IEA based on MYC (Hsa) | marker via orthology, IEA based on MYC (Hsa)
- Mycbp2: marker via orthology, IEA based on MYCBP2 (Hsa)
- Myo6: marker via orthology, IEA based on MYO6 (Hsa)
- Nat1: implicated via orthology, IEA based on NAT1 (Hsa), NAT2 (Hsa)
- Nat2: implicated via orthology, IEA based on NAT1 (Hsa), NAT2 (Hsa)
- Nat3: implicated via orthology, IEA based on NAT1 (Hsa), NAT2 (Hsa)
- Nbn: implicated via orthology, IEA based on NBN (Hsa)
- Ncoa1: marker via orthology, IEA based on NCOA1 (Hsa)
- Ncoa2: marker via orthology, IEA based on NCOA2 (Hsa)
- Ncoa3: marker via orthology, IEA based on NCOA3 (Hsa)
- Ncoa4: marker via orthology, IEA based on NCOA4 (Hsa)
- Nelfcd: marker via orthology, IEA based on NELFCD (Hsa)
- Nfkb1: implicated via orthology, IEA based on NFKB1 (Hsa)
- Nfkbia: implicated via orthology, IEA based on NFKBIA (Hsa) | marker via orthology, IEA based on NFKBIA (Hsa)
- Nkain2: marker via orthology, IEA based on NKAIN2 (Hsa)
- Nkx3-1: implicated via orthology, IEA based on Nkx3-1 (Mmu)
- Nos3: implicated via orthology, IEA based on NOS3 (Hsa)
- Nras: implicated via orthology, IEA based on Ras85D (Dme), let-60 (Cel) | marker via orthology, IEA based on NRAS (Hsa)
- Ogg1: implicated via orthology, IEA based on OGG1 (Hsa)
- P4ha3: implicated via orthology, IEA based on PH4αNE2 (Dme)
- Pax3: implicated via orthology, IEA based on prd (Dme)
- Pax7: implicated via orthology, IEA based on prd (Dme)
- Pbp2: implicated via orthology, IEA based on PEBP1 (Hsa)
- Pcdh1 (protocadherin 1): implicated via orthology, IEA based on shg (Dme)
- Pcdh11x: implicated via orthology, IEA based on shg (Dme)
- Pcdh20: implicated via orthology, IEA based on shg (Dme)
- Pcdh7: implicated via orthology, IEA based on shg (Dme)
- Pcdh9: implicated via orthology, IEA based on shg (Dme)
- Pdgfrb: implicated, IMP PMID:17854058
- Pdpk1: implicated via orthology, IEA based on PDPK1 (Hsa)
- Pebp1: implicated via orthology, IEA based on PEBP1 (Hsa)
- Phf8: marker via orthology, IEA based on PHF8 (Hsa)
- Phf8l: marker via orthology, IEA based on PHF8 (Hsa)
- Phlpp1 (PH domain and leucine rich repeat protein phosphatase 1): marker via orthology, IEA based on PHLPP1 (Hsa)
- Pik3cb: marker via orthology, IEA based on PIK3CB (Hsa) | implicated via orthology, IEA based on PIK3CB (Hsa)
- Pik3r1: marker via orthology, IEA based on PIK3R1 (Hsa)
- Pik3r2: marker via orthology, IEA based on PIK3R2 (Hsa)
- Plau: marker via orthology, IEA based on PLAU (Hsa)
- Pmepa1: marker via orthology, IEA based on PMEPA1 (Hsa)
- Pms2: marker via orthology, IEA based on PMS2 (Hsa)
- Pnliprp1: marker via orthology, IEA based on PNLIPRP1 (Hsa)
- Pole: implicated via orthology, IEA based on POL2 (Sce)
- Pon1: marker via orthology, IEA based on PON1 (Hsa)
- Ppp2ca: marker via orthology, IEA based on PPP2CA (Hsa)
- Ppp2cal1: marker via orthology, IEA based on PPP2CA (Hsa)
- Prex1: marker via orthology, IEA based on PREX1 (Hsa)
- Prpf8: implicated via orthology, IEA based on PRP8 (Sce)
- Pten: implicated via orthology, IEA based on PTEN (Hsa), Pten (Mmu); IEA based on PTEN (Hsa)
- Ptgs2 (prostaglandin-endoperoxide synthase 2): implicated via orthology, IEA based on PTGS2 (Hsa)
- Ptk2: marker via orthology, IEA based on PTK2 (Hsa)
- Ptk2b: marker via orthology, IEA based on PTK2B (Hsa)
- Raf1: marker via orthology, IEA based on RAF1 (Hsa)
- Rassf1: implicated via orthology, IEA based on RASSF1 (Hsa)
- Rb1: implicated via orthology, IEA based on RB1 (Hsa)
- Rbl1: implicated via orthology, IEA based on Rbf (Dme)
- Rbl2: implicated via orthology, IEA based on Rbf (Dme)
- Rnasel: implicated via orthology, IEA based on RNASEL (Hsa)
- RT1-Db1: implicated via orthology, IEA based on HLA-DRB1 (Hsa)
- RT1-Db2: implicated via orthology, IEA based on HLA-DRB1 (Hsa)
- Rtel1: implicated via orthology, IEA based on RTEL1 (Hsa)
- Setd5 (SET domain containing 5): marker via orthology, IEA based on SETD5 (Hsa)
- Setdb1: marker via orthology, IEA based on SETDB1 (Hsa)
- Sirt1: implicated via orthology, IEA based on SIR2 (Sce) | marker via orthology, IEA based on SIRT1 (Hsa)
- Skp2: marker via orthology, IEA based on SKP2 (Hsa)
- Slco1b2: marker via orthology, IEA based on SLCO1B3 (Hsa)
- Smad3: marker via orthology, IEA based on SMAD3 (Hsa)
- Smad9: marker via orthology, IEA based on SMAD9 (Hsa)
- Smarca2: marker via orthology, IEA based on SMARCA2 (Hsa)
- Smarca4: implicated via orthology, IEA based on SMARCA4 (Hsa) | marker via orthology, IEA based on SMARCA4 (Hsa)
- Snrpe: marker via orthology, IEA based on SNRPE (Hsa)
- Snrpel1: marker via orthology, IEA based on SNRPE (Hsa)
- Snrpepl2: marker via orthology, IEA based on SNRPE (Hsa)
- Sos1: marker via orthology, IEA based on SOS1 (Hsa)
- Spink1: marker via orthology, IEA based on SPINK1 (Hsa)
- Spink1l: marker via orthology, IEA based on SPINK1 (Hsa)
- Src: implicated via orthology, IEA based on SRC (Hsa)
- Srd5a1: implicated, IMP PMID:16818707 | marker via orthology, IEA based on SRD5A1 (Hsa) | marker, IEP PMID:16818707 | implicated via orthology, IEA based on SRD5A1 (Hsa)
- Srd5a2: marker via orthology, IEA based on SRD5A2 (Hsa) | implicated via orthology, IEA based on SRD5A2 (Hsa)
- Srebf2: implicated via orthology, IEA based on SREBF2 (Hsa) | marker via orthology, IEA based on SREBF2 (Hsa)
- Stat3: implicated via orthology, IEA based on STAT3 (Hsa)
- Stat5a: marker via orthology, IEA based on STAT5A (Hsa)
- Stat6: marker via orthology, IEA based on STAT6 (Hsa)
- Sult1a1: implicated via orthology, IEA based on SULT1A1 (Hsa)
- Sult2a1: implicated via orthology, IEA based on SULT2A1 (Hsa)
- Sult2a2: implicated via orthology, IEA based on SULT2A1 (Hsa)
- Sult2a6: implicated via orthology, IEA based on SULT2A1 (Hsa)
- Tcf3: marker via orthology, IEA based on TCF3 (Hsa)
- Tcf7: marker via orthology, IEA based on TCF7 (Hsa)
- Tcf7l2: implicated via orthology, IEA based on TCF7L2 (Hsa)
- Terc: implicated via orthology, IEA based on TERC (Hsa)
- Tert: marker via orthology, IEA based on TERT (Hsa)
- Tfdp1: implicated via orthology, IEA based on Dp (Dme)
- Tfdp2: implicated via orthology, IEA based on Dp (Dme)
- Tff1 (trefoil factor 1): marker via orthology, IEA based on TFF1 (Hsa)
- Tff2: marker via orthology, IEA based on TFF2 (Hsa)
- Tff3: marker via orthology, IEA based on TFF3 (Hsa)
- Tfrc: marker via orthology, IEA based on TFRC (Hsa)
- Tgfb1: marker via orthology, IEA based on TGFB1 (Hsa)
- Tgfbr2: implicated via orthology, IEA based on Tgfbr2 (Mmu)
- Thbs1: marker, IEP PMID:16076702
- Thrb: implicated via orthology, IEA based on THRB (Hsa)
- Timp2: marker via orthology, IEA based on TIMP2 (Hsa)
- Timp3: marker via orthology, IEA based on TIMP3 (Hsa)
- Tle5: marker via orthology, IEA based on TLE5 (Hsa)
- Tlr2 (toll-like receptor 2): implicated via orthology, IEA based on TLR2 (Hsa)
- Tmeff2: implicated via orthology, IEA based on TMEFF2 (Hsa) | marker via orthology, IEA based on TMEFF2 (Hsa)
- Tnf: implicated via orthology, IEA based on TNF (Hsa)
- Top2a: marker via orthology, IEA based on TOP2A (Hsa)
- Tp53 (tumor protein p53): implicated via orthology, IEA based on TP53 (Hsa)
- Tp73 (tumor protein p73): marker via orthology, IEA based on TP73 (Hsa)
- Tsg101: implicated via orthology, IEA based on TSG101 (Hsa)
- Tspy1: implicated via orthology, IEA based on TSPY1 (Hsa)
- Tubb1: implicated via orthology, IEA based on TUB2 (Sce)
- Tubb2a: implicated via orthology, IEA based on TUB2 (Sce)
- Tubb2b: implicated via orthology, IEA based on TUB2 (Sce)
- Tubb3 (tubulin, beta 3 class III): implicated via orthology, IEA based on TUB2 (Sce)
- Tubb4a (tubulin, beta 4A class IVa): implicated via orthology, IEA based on TUB2 (Sce)
- Tubb4b: implicated via orthology, IEA based on TUB2 (Sce)
- Tubb5: implicated via orthology, IEA based on TUB2 (Sce)
- Tubb6: implicated via orthology, IEA based on TUB2 (Sce)
- Tusc3: implicated via orthology, IEA based on Ostγ (Dme)
- Vdac1: implicated via orthology, IEA based on VDAC1 (Hsa)
- Vdr: implicated via orthology, IEA based on VDR (Hsa)
- Vegfa: implicated via orthology, IEA based on VEGFA (Hsa)
- Wfdc1: marker via orthology, IEA based on WFDC1 (Hsa)
- Wif1: marker via orthology, IEA based on WIF1 (Hsa)
- Wnt2: marker via orthology, IEA based on WNT2 (Hsa)
- Xiap: marker via orthology, IEA based on XIAP (Hsa) | implicated via orthology, IEA based on XIAP (Hsa)
- Xrcc1: implicated via orthology, IEA based on XRCC1 (Hsa)
- Zfhx3: implicated via orthology, IEA based on ZFHX3 (Hsa)

Further genes annotated to more specific terms (77):
Adipoq, Adipor1, Amacr, Angpt1, Apex1, Areg, Atf4, Atm, Aurka, Aurkb, Bad, Bcl2l1, Bcl2l14, Bin1, Bmp4, Braf, Btg2, Carm1, Casp6, Cd9, Cdkn1b, Cga, Chi3l1, Clu, Creb3l4,
Crkl, Csf1r, Cyp19a1, Fgf2, Fgf6, Fgf8, Flt1, Fzd4, Ghrh, Hdac1, Hdac1l, Hdac2, Hdac3, Hmbs, Igf1, Insr, Jun, Kdr, Lrp1, Map2k1, Map2k4, Map2k6, Map2k7, Mapk1, Met,
Mgp, Mki67, Nme1, Nuf2, Pam, Pdgfa, Pdgfd, Pdgfra, Phb1, Phb1l2, Plk1, Prkca, Prkcq, Prss8, Rela, Rxra, Sars1, Slc30a4, Smad4, Spint1, Spp1, St14, Stat1, Stat4, Timp4,
Tmbim6, Tp63

Identifier: DOID:10283
Synonyms: cancer of prostate; cancer of the prostate; malignant tumor of prostate; malignant tumor of the prostate; prostate cancers; prostatic cancer
Parent terms: is a male reproductive organ cancer; is a Prostatic Neoplasms
Child terms with annotated genes: prostate carcinoma (120)
